Organism: Mus musculus
Source: Rat Genome Database disease ontology annotations
Evidence codes: EXP inferred from experiment; IMP mutant phenotype; ISO sequence orthology

Genes annotated directly (46):
- Il6 (interleukin 6): treatment, ISO PMID:20501441
- Egf (epidermal growth factor): treatment, ISO PMID:18607263; ISO PMID:19390485
- Snai3 (snail family zinc finger 3): ISO from CTD PMID:18806098
- Abcb1a (ATP-binding cassette, sub-family B member 1A): susceptibility, IMP PMID:21788941
- Tlr6 (toll-like receptor 6): ISO PMID:19608731
- Plaur (plasminogen activator, urokinase receptor): ISO PMID:1304722
- Tlr4 (toll-like receptor 4): ISO PMID:19608731; ISO PMID:21240009; ISO from CTD PMID:23650378
- Muc2 (mucin 2): ISO PMID:20501441
- Park7 (Parkinson disease (autosomal recessive, early onset) 7): ISO from CTD PMID:18806098
- Hspa9 (heat shock protein family A (Hsp70) member 9): ISO from CTD PMID:18806098
- Sod2 (superoxide dismutase 2, mitochondrial): ISO from CTD PMID:18806098
- Parp1 (poly (ADP-ribose) polymerase family, member 1): ISO PMID:21399558 | severity, ISO PMID:21399558
- Akr1a1 (aldo-keto reductase family 1, member A1): ISO from CTD PMID:18806098
- Eno1 (enolase 1, alpha non-neuron): ISO from CTD PMID:18806098
- Bnip3 (BCL2/adenovirus E1B interacting protein 3): ISO PMID:16002567
- Aldh2 (aldehyde dehydrogenase 2, mitochondrial): ISO from CTD PMID:18806098
- Tlr1 (toll-like receptor 1): ISO PMID:19608731
- Tlr9 (toll-like receptor 9): ISO PMID:19608731
- Nos3 (nitric oxide synthase 3, endothelial cell): ISO from CTD PMID:23650378
- Il10 (interleukin 10): IMP PMID:22450025 | treatment, ISO PMID:23783008
- Nod2 (nucleotide-binding oligomerization domain containing 2): IMP PMID:20580721
- Cd14 (CD14 antigen): ISO PMID:19824106 | disease progression, ISO PMID:19824106
- Tlr7 (toll-like receptor 7): ISO PMID:19608731
- Tlr5 (toll-like receptor 5): ISO PMID:19608731
- Tlr3 (toll-like receptor 3): ISO PMID:19608731
- Ikbkg (inhibitor of kappaB kinase gamma): treatment, ISO PMID:17426653
- Acadm (acyl-Coenzyme A dehydrogenase, medium chain): ISO from CTD PMID:18806098
- Tlr2 (toll-like receptor 2): ISO PMID:19608731
- Tnf (tumor necrosis factor): ISO PMID:16269520; ISO PMID:19824106; ISO PMID:20501441
- Ltf (lactotransferrin): ISO from CTD PMID:16640825
- Tjp1 (tight junction protein 1): ISO PMID:19390485
- Cd40lg (CD40 ligand): ISO PMID:21240009
- Sord (sorbitol dehydrogenase): ISO from CTD PMID:18806098
- Ptafr (platelet-activating factor receptor): treatment, ISO PMID:17515866
- Cryl1 (crystallin, lambda 1): ISO from CTD PMID:18806098
- Becn1 (beclin 1, autophagy related): ISO PMID:20539009
- Il10rb (interleukin 10 receptor, beta): ISO PMID:21240009
- Oat (ornithine aminotransferase): ISO from CTD PMID:18806098
- Il18 (interleukin 18): IMP PMID:17947451; ISO PMID:12032269; ISO PMID:12529262; 1 more
- Il1b (interleukin 1 beta): ISO PMID:23158403
- Tubb5 (tubulin, beta 5 class I): EXP from CTD PMID:18806098
- Map3k5 (mitogen-activated protein kinase kinase kinase 5): ISO PMID:20716917
- Nos2 (nitric oxide synthase 2, inducible): ISO from CTD PMID:17923197
- Cd40 (CD40 antigen): ISO PMID:21240009
- Lgals2 (lectin, galactose-binding, soluble 2): ISO from CTD PMID:18806098
- Hbegf (heparin-binding EGF-like growth factor): ISO from CTD PMID:16567187 | treatment, ISO PMID:18607263

Disease: perinatal necrotizing enterocolitis
ENTEROCOLITIS with extensive ulceration (ULCER) and NECROSIS. It is observed primarily in LOW BIRTH WEIGHT INFANT.
Identifier: DOID:8677
Synonyms: NEC; necrotizing enterocolitis; necrotizing enterocolitis in fetus or newborn; perinatal necrotising enterocolitis; pseudomembranous enterocolitis in newborn
Parent terms: is a Enterocolitis
